Gene set: Glycosylphosphatidylinositol (GPI)-anchor biosynthesis
Species: Drosophila melanogaster
Database: FlyEnrichr library KEGG 2019
Set type: genes taking part in a curated pathway

Genes (24):
- Dpm2 (Dolichyl-phosphate mannosyltransferase subunit 2)
- GAA1 (Glycosylphosphatidylinositol anchor attachment 1)
- PGAP1 (Post-GPI attachment to proteins 1)
- PIG-A (Phosphatidylinositol glycan anchor biosynthesis class A)
- PIG-B (Phosphatidylinositol glycan anchor biosynthesis class B)
- PIG-C (Phosphatidylinositol glycan anchor biosynthesis class C)
- PIG-F (Phosphatidylinositol glycan anchor biosynthesis class F)
- PIG-G (Phosphatidylinositol glycan anchor biosynthesis class G)
- PIG-H (Phosphatidylinositol glycan anchor biosynthesis class H)
- PIG-K (Phosphatidylinositol glycan anchor biosynthesis class K)
- PIG-L (Phosphatidylinositol glycan anchor biosynthesis class L)
- PIG-M (Phosphatidylinositol glycan anchor biosynthesis class M)
- PIG-N (Phosphatidylinositol glycan anchor biosynthesis class N)
- PIG-O (Phosphatidylinositol glycan anchor biosynthesis class O)
- PIG-P (Phosphatidylinositol glycan anchor biosynthesis class P)
- PIG-Q (Phosphatidylinositol glycan anchor biosynthesis class Q)
- PIG-S (Phosphatidylinositol glycan anchor biosynthesis class S)
- PIG-T (Phosphatidylinositol glycan anchor biosynthesis class T)
- PIG-U (Phosphatidylinositol glycan anchor biosynthesis class U)
- PIG-V (Phosphatidylinositol glycan anchor biosynthesis class V)
- PIG-Wa (Phosphatidylinositol glycan anchor biosynthesis class W a)
- PIG-Wb (Phosphatidylinositol glycan anchor biosynthesis class W b)
- PIG-X (Phosphatidylinositol glycan anchor biosynthesis class X)
- PIG-Z (Phosphatidylinositol glycan anchor biosynthesis class Z)
